YEATS2 (Homo sapiens): relations recorded in curated interaction databases

YEATS2 interacts with ACTB (BioGRID) [PMID 35271311]; ACTC1 (BioGRID) [PMID 30890647]; ASF1A (BioGRID) [PMID 34079125]; ASH2L (BioGRID) [PMID 24981860]; ATN1 (BioGRID) [PMID 24981860]; BAG2 (BioGRID) [PMID 33961781]; BCAT1 (IntAct/BioGRID) [PMID 26186194, 28514442, 33961781]; BIN1 (IntAct) [PMID 31413325]; BRPF3 (BioGRID) [PMID 31753913]; C3orf52 (BioGRID) [PMID 33961781]; CARD8 (IntAct/BioGRID) [PMID 26186194, 28514442, 33961781]; CAT (IntAct/BioGRID) [PMID 29568061]; CBX3 (BioGRID) [PMID 34079125]; CBY2 (IntAct/BioGRID) [PMID 28514442, 33961781]; CCNF (BioGRID) [PMID 33729478]; CCT8L2 (BioGRID) [PMID 33961781]; CDC16 (BioGRID) [PMID 33961781]; CDC23 (IntAct/BioGRID) [PMID 26496610]; CDC5L (IntAct) [PMID 31413325]; CDH19 (BioGRID) [PMID 28514442, 33961781]; CDH23 (BioGRID) [PMID 33961781]; CDK2 (IntAct/BioGRID) [PMID 26496610]; CDK8 (IntAct/BioGRID) [PMID 29568061]; CEP120 (IntAct/BioGRID) [PMID 26638075]; CEP162 (IntAct/BioGRID) [PMID 26638075].
YEATS2 interacts with CFTR (IntAct) [PMID 36012204]; CPSF1 (BioGRID) [PMID 29395067]; CRYBG2 (BioGRID) [PMID 33961781]; CTBP1 (IntAct) [PMID 35016035]; CXXC1 (BioGRID) [PMID 24981860]; CYLD (BioGRID) [PMID 31762063]; DPY30 (BioGRID) [PMID 24981860]; DR1 (BioGRID) [PMID 18838386, 22939629, 33961781]; DYRK2 (IntAct) [PMID 32707033]; E2F1 (IntAct/BioGRID) [PMID 35140242]; EDC4 (BioGRID) [PMID 24981860]; EIPR1 (IntAct/BioGRID) [PMID 26186194, 28514442, 33961781]; ENTR1 (BioGRID) [PMID 29395067]; EPHA1 (IntAct) [PMID 31413325]; ESR2 (BioGRID) [PMID 29509190]; FBXO38 (BioGRID) [PMID 30804394]; FHL2 (BioGRID) [PMID 33961781]; GATA4 (BioGRID) [PMID 35182466]; H2AZ1 (BioGRID) [PMID 35271311]; H2BC21 (BioGRID) [PMID 35271311]; H4C1 (BioGRID) [PMID 30804502]; H4C11 (BioGRID) [PMID 30804502]; H4C12 (BioGRID) [PMID 30804502]; H4C13 (BioGRID) [PMID 30804502]; H4C14 (BioGRID) [PMID 30804502].
YEATS2 interacts with H4C15 (BioGRID) [PMID 30804502]; H4C16 (BioGRID) [PMID 30804502]; H4C2 (BioGRID) [PMID 30804502]; H4C3 (BioGRID) [PMID 30804502]; H4C4 (BioGRID) [PMID 30804502]; H4C5 (BioGRID) [PMID 30804502]; H4C6 (BioGRID) [PMID 30804502]; H4C8 (BioGRID) [PMID 30804502]; H4C9 (BioGRID) [PMID 30804502]; HCFC1 (BioGRID) [PMID 24981860]; HCFC2 (BioGRID) [PMID 24981860]; HDAC1 (BioGRID) [PMID 34709266]; HNF4A (IntAct/BioGRID) [PMID 35140242]; HNRNPL (BioGRID) [PMID 28611215]; HSD17B14 (BioGRID) [PMID 33961781]; HSPB2 (BioGRID) [PMID 33961781]; HYPK (BioGRID) [PMID 33961781]; IKZF5 (IntAct/BioGRID) [PMID 28514442, 33961781]; IL17RA (IntAct/BioGRID) [PMID 28514442]; KANSL1 (BioGRID) [PMID 24981860]; KANSL2 (BioGRID) [PMID 24981860]; KANSL3 (BioGRID) [PMID 24981860]; KAT14 (BioGRID) [PMID 18838386, 24981860, 33961781]; KAT2A (BioGRID) [PMID 18838386, 24981860, 31753913]; KAT2B (BioGRID) [PMID 18838386, 24981860, 31753913].
YEATS2 interacts with KAT8 (BioGRID) [PMID 24981860]; KDM1A (BioGRID) [PMID 34709266]; KDM6A (BioGRID) [PMID 24981860]; KLF8 (IntAct/BioGRID) [PMID 35140242]; KMT2A (BioGRID) [PMID 24981860]; KMT2B (BioGRID) [PMID 24981860]; KYAT1 (IntAct/BioGRID) [PMID 28514442, 33961781]; LMO2 (IntAct/BioGRID) [PMID 28514442, 33961781]; MAD2L1 (BioGRID) [PMID 33961781]; MAGEA10 (IntAct/BioGRID) [PMID 26186194, 28514442, 33961781]; MAP3K7 (BioGRID) [PMID 18838386]; MBIP (IntAct/BioGRID) [PMID 18838386, 24981860, 26186194, 28514442, 33961781]; MCRS1 (BioGRID) [PMID 24981860]; MYC (IntAct/BioGRID) [PMID 30415952, 35140242]; MYF6 (BioGRID) [PMID 33961781]; MYO6 (IntAct/BioGRID) [PMID 29467281]; NAA40 (BioGRID) [PMID 33916271]; NANOG (BioGRID) [PMID 26687479]; NCAPH2 (BioGRID) [PMID 33961781]; NLE1 (BioGRID) [PMID 37689310]; NMNAT2 (BioGRID) [PMID 33961781]; NR2C2 (BioGRID) [PMID 30463901]; NR3C1 (BioGRID) [PMID 31182584]; NUFIP2 (BioGRID) [PMID 29395067]; NUP35 (BioGRID) [PMID 32344865].
YEATS2 interacts with NUP43 (BioGRID) [PMID 26912792, 37689310]; NUP50 (BioGRID) [PMID 34079125]; NXF1 (BioGRID) [PMID 22658674]; PARN (BioGRID) [PMID 29395067]; PCBD1 (BioGRID) [PMID 33961781]; PCDH20 (BioGRID) [PMID 33961781]; PHF20 (BioGRID) [PMID 24981860]; PHF20L1 (BioGRID) [PMID 24981860]; PHF21A (BioGRID) [PMID 34709266]; PIAS4 (BioGRID) [PMID 33961781]; PLEKHA4 (BioGRID) [PMID 31091453]; PML (BioGRID) [PMID 34795231]; POLE3 (BioGRID) [PMID 18838386]; POLE4 (BioGRID) [PMID 18838386, 33961781]; POU5F1 (BioGRID) [PMID 26687479]; PRPS2 (BioGRID) [PMID 33961781]; PSMC3 (IntAct/BioGRID) [PMID 26186194, 28514442, 33961781]; PSME1 (BioGRID) [PMID 33961781]; PSME3 (IntAct/BioGRID) [PMID 26186194, 28514442, 33961781]; RAD21 (BioGRID) [PMID 22145905]; RBBP5 (BioGRID) [PMID 24981860, 37689310]; RCOR1 (BioGRID) [PMID 34709266]; RERE (BioGRID) [PMID 24981860]; RFPL4B (IntAct/BioGRID) [PMID 26186194, 28514442, 33961781]; RIGI (BioGRID) [PMID 32513696].
YEATS2 interacts with RNF4 (BioGRID) [PMID 33961781]; RPL37A (BioGRID) [PMID 24981860]; RUVBL2 (BioGRID) [PMID 35271311]; SETD1A (BioGRID) [PMID 24981860]; SETD1B (BioGRID) [PMID 24981860]; SGF29 (IntAct/BioGRID) [PMID 18838386, 20850016, 24981860, 26186194, 26496610, 28514442 and 1 more]; SLX4 (BioGRID) [PMID 37071664]; SMG7 (BioGRID) [PMID 29395067]; SNRNP200 (BioGRID) [PMID 22939629]; SNRNP40 (BioGRID) [PMID 37689310]; SQSTM1 (BioGRID) [PMID 34079125]; SUPT20H (BioGRID) [PMID 24981860]; SUPT3H (BioGRID) [PMID 24981860]; SUPT7L (BioGRID) [PMID 24981860]; SWSAP1 (IntAct) [PMID 31665741]; SYNE3 (BioGRID) [PMID 34079125]; TADA1 (BioGRID) [PMID 24981860]; TADA2A (BioGRID) [PMID 18838386, 24981860]; TADA2B (BioGRID) [PMID 24981860]; TADA3 (IntAct/BioGRID) [PMID 18838386, 24981860, 26186194, 28514442, 33961781]; TAF5L (BioGRID) [PMID 24981860]; TAF6L (BioGRID) [PMID 24981860]; TAF9 (BioGRID) [PMID 24981860]; TAF9B (BioGRID) [PMID 24981860]; TBP (BioGRID) [PMID 18838386].
YEATS2 interacts with TERF2IP (BioGRID) [PMID 34079125]; TFAP4 (BioGRID) [PMID 19505873]; THRSP (BioGRID) [PMID 33961781]; TIPARP (BioGRID) [PMID 35439318]; TLK2 (IntAct) [PMID 33323470]; TNIK (IntAct) [PMID 31413325]; TNIP2 (BioGRID) [PMID 27609421]; TP53 (BioGRID) [PMID 34795231]; TP53INP1 (IntAct/BioGRID) [PMID 28514442]; TRIM25 (BioGRID) [PMID 29117863]; TRIM28 (BioGRID) [PMID 36129980]; TRIM37 (BioGRID) [PMID 32908313]; TRRAP (BioGRID) [PMID 24981860]; TXNIP (BioGRID) [PMID 27437069]; UBAP2L (BioGRID) [PMID 18838386]; VIRMA (BioGRID) [PMID 29507755]; WDR37 (BioGRID) [PMID 24981860]; WDR5 (IntAct/BioGRID) [PMID 18838386, 24981860, 26186194, 26496610, 27705803, 28514442 and 1 more]; YY1 (IntAct/BioGRID) [PMID 35140242]; ZMYM2 (BioGRID) [PMID 32891193]; ZNF608 (BioGRID) [PMID 24981860]; ZNF653 (BioGRID) [PMID 33961781]; ZZZ3 (BioGRID) [PMID 18838386, 24981860].
YEATS2 is in a complex with DR1 (IntAct/CORUM) [PMID 14681455, 18838386, 19103755, 19936620, 20562830, 22055187 and 1 more]; KAT14 (IntAct/CORUM) [PMID 14681455, 18838386, 19103755, 19936620, 20562830, 22055187 and 1 more]; KAT2A (IntAct/CORUM) [PMID 14681455, 18838386, 19103755, 19936620, 20562830, 22055187 and 1 more]; KAT2B (IntAct) [PMID 14681455, 18838386, 19103755, 19936620, 20562830, 22055187 and 1 more]; MAP3K7 (CORUM) [PMID 18838386]; MBIP (IntAct/CORUM) [PMID 14681455, 18838386, 19103755, 19936620, 20562830, 22055187 and 1 more]; POLE3 (CORUM) [PMID 18838386]; POLE4 (CORUM) [PMID 18838386]; SGF29 (IntAct/CORUM) [PMID 14681455, 18838386, 19103755, 19936620, 20562830, 22055187 and 1 more]; TADA2A (IntAct/CORUM) [PMID 14681455, 18838386, 19103755, 19936620, 20562830, 22055187 and 1 more]; TADA3 (IntAct/CORUM) [PMID 14681455, 18838386, 19103755, 19936620, 20562830, 22055187 and 1 more]; UBAP2L (CORUM) [PMID 18838386]; WDR5 (IntAct/CORUM) [PMID 14681455, 18838386, 19103755, 19936620, 20562830, 22055187 and 1 more]; ZZZ3 (IntAct/CORUM) [PMID 14681455, 18838386, 19103755, 19936620, 20562830, 22055187 and 1 more].